Organism: Mus musculus
Source: Gene Ontology annotations
Aspect: biological process
Evidence codes: IDA direct assay; IEA electronic annotation; IGI genetic interaction; IMP mutant phenotype; ISO sequence orthology

Genes annotated directly (7):
- Ngf (nerve growth factor): acts upstream of or within, IDA PMID:23015435; IGI with Tbx6 PMID:23015435; IGI with Gsk3b PMID:23015435; IGI with Dleu2 PMID:23015435
- Mtor (mechanistic target of rapamycin kinase): involved in, ISO
- Opa1 (OPA1, mitochondrial dynamin like GTPase): involved in, ISO
- Map3k13 (mitogen-activated protein kinase kinase kinase 13): involved in, IMP PMID:27511108
- Bcl2 (B cell leukemia/lymphoma 2): acts upstream of or within, IMP (positively regulates neuron maturation) PMID:9547242
- Grip2 (glutamate receptor interacting protein 2): involved in, ISO
- Ret (ret proto-oncogene): involved in, ISO; IEA

GO term: positive regulation of neuron maturation
Any process that activates or increases the frequency, rate or extent of neuron maturation.
Identifier: GO:0014042
Synonyms: up regulation of neuron maturation; up-regulation of neuron maturation; upregulation of neuron maturation
Parent terms: is a regulation of neuron maturation; is a positive regulation of cell maturation
Regulates: positively regulates neuron maturation
